Organism: Gallus gallus
Source: Gene Ontology annotations
Aspect: biological process
Evidence codes: IEA electronic annotation; ISS sequence or structural similarity

Genes annotated directly (1):
- HAS2 (hyaluronan synthase 2): involved in, IEA; ISS

Genes annotated directly: involved in, IEA (5):
TBX20, TBX3, TBX2, GATA4, RBPJ

Further genes annotated to more specific terms (1):
- BMP2 (bone morphogenetic protein 2)

GO term: atrioventricular canal development
The progression of the atrioventricular canal over time, from its formation to the mature structure. The atrioventricular canal is the part of the heart connecting the atrium to the cardiac ventricle.
Identifier: GO:0036302
Parent terms: is a animal gross anatomical part developmental process; part of heart development
Child terms with annotated genes: atrioventricular canal morphogenesis (3)
